carboxylic acid transmembrane transport (GO:1905039)
Danio rerio, FishEnrichr library GO Biological Process 2018

Set type: genes annotated to a Gene Ontology biological process

Genes (35):
si:ch1073-100f3, si:ch73-352p4, si:dkey-126h10, si:dkeyp-120h9, slc25a10b, slc25a14, slc32a1, slc36a1, slc36a4, slc38a10, slc38a11, slc38a2, slc38a3a, slc38a3b, slc38a4, slc38a5a, slc38a5b, slc38a6, slc38a7, slc38a8a, slc38a8b, slc38a9, slc5a6a, slc5a6b, slc7a10a,
slc7a10b, slc7a11, slc7a5, slc7a6, slc7a7, slc7a8b, slc7a9, stra6, stra6l, zmp:0000001267
